Gene set: GOMF_PROTEIN_PHOSPHATASE_2B_BINDING
Species: Mus musculus
Database: MSigDB 2026.2.Mm, GO molecular function
Description: protein phosphatase 2B binding
Exact source: GO:0030346

Members (9):
- Akap5 (A kinase anchor protein 5)
- Atp2b4 (ATPase, Ca++ transporting, plasma membrane 4)
- Bad (BCL2-associated agonist of cell death)
- Cabin1 (calcineurin binding protein 1)
- Cacng8 (calcium channel, voltage-dependent, gamma subunit 8)
- Nfatc1 (nuclear factor of activated T cells, cytoplasmic, calcineurin dependent 1)
- Ppp3cb (protein phosphatase 3, catalytic subunit, beta isoform)
- Slc9a1 (solute carrier family 9 (sodium/hydrogen exchanger), member 1)
- Sod1 (superoxide dismutase 1, soluble)
